Med1 (mediator complex subunit 1) (part 4 of 5)
Mus musculus, TFLink, small- and large-scale evidence

Targets, continued:
Iffo1, Klc3, Slc44a4, Bmp2, Glipr2, Ddx55, Lonp2, Gm28042, Epop, Osmr, Pkp1, Trmt61a, Mylk, Cfap157, Nus1, Ndrg1, Hyls1, Gm5431, F11r, Vamp1, Glyctk, Smu1, Abca16, Dido1, Piga,
Kctd7, Golim4, Pals2, Myo5a, Fhip1b, Tmem208, Efemp1, Swsap1, Rasgef1c, Hr, Ighv8-12, Hoxa2, Rfxank, Klhl32, Gbp11, Ache, Tbcel, Spink10, C730034F03Rik, Klf10, Piwil4, Mpp1, Grik3, Cenpk, Hap1,
Pcsk4, Pros1, Ralgapa2, Gm26965, H2-Q4, Neu3, Slc66a2, Nop10, Cyp4a14, Ddx42, Fam151a, Ada, Renbp, Boc, Adamts10, Lars2, Cmtm8, Opa1, Crispld2, Naca, Rhcg, Galnt3, Cacng7, Tmem184b, Apoe,
Myl4, Rhoc, Mkx, Fgr, Tdrd9, Dna2, Kcnmb3, Iglj2, Dact1, Otud1, Got2, Zfp871, Slc9a1, Rpl31, Ankrd45, Npff, Cdc20, Ermard, Mapt, Wipf2, Strn, Lias, Rbm17, Abca5, Gm8206,
Gsto2, Vma22, Mrps18c, Galnt7, Oasl1, Tasp1, Peli2, Dennd1a, Aplnr, Gabra6, Rabl2, Cd27, Dhrs9, Rbbp4, Slc12a7, Tekt1, Sh2d3c, Alpl, Rab2a, Fhip2b, Gtf3c5, Smim20, Ap4b1, Ndufb10, Brf2,
Gpr84, Tnni3, Prmt5, Col15a1, Cox7b2, Commd1, Ninl, Fmod, H2-Oa, Nudt16, Sf3a1, Ccnl1, Lrrc73, Ndufb2, Htra2, Bahd1, Kif14, Kpna1, Rfx2, Nkain1, Mb, Pnpla6, Zfp277, Ago2, Ep300,
Mapk1ip1l, Nek7, Sdr42e1, Fstl3, Ptp4a2, Peli1, Zwint, Eif4e2, Cnpy3, Vps45, Dpep1, Cd200r3, Prom1, Plekhd1, Dnmbp, Eif4a1, Plekhg2, Gm2897, Ust, Pigz, Asxl2, Fam47e, Csnk1g3, Tfdp1, Nme2,
Lilrb4a, Nedd4l, Higd1a, Oas2, Mars1, E2f6, Lancl2, Atp2a2, Osm, Ptpa, Ralgapb, Snai1, Aurkb, Myo1e, Ighv1-84, Rnpc3, Trim30b, Tbc1d22b, Flvcr2, Sacm1l, Arrdc5, Nol4l, Ecel1, Trak2, Apobec2,
Fam98b, Plekho2, Odf4, Pbrm1, Gata2, Krt18, Tm6sf1, Adamts8, Ift140, Tspan2, Nrp1, Svip, Phyhipl, Tspyl4, Mboat2, Hrct1, Cfap20, Cldn1, Klc1, Ces3b, Trim17, Ppp1r9b, Galnt17, St14, Prune1,
Mzf1, Morn3, Tti1, Arpp21, Zfp318, Drc12, Ttll10, Scnm1, Pigq, Gm43518, Prpf6, Cstdc4, Nim1k, Emc10, Unc5b, Krit1, Emc1, Meaf6, Ogg1, Bpifb5, Shisa7, Ccdc57, Ypel5, Mtnr1a, Trp53rkb,
Ppp1r9a, Mindy1, Ctsg, Iffo2, Ogfod2, Cux2, 4933424G06Rik, Hes1, Suds3, Txndc5, Bcar3, Gpatch1, Pianp, Pmf1, Zrsr2-ps1, Anks4b, Zfp26, Aven, Dclk2, Ankrd1, Celsr3, Mecr, Etv1, Dyrk2, Slamf9,
Avil, Mpz, Pgam5, Twf1, Crcp, Stxbp5l, Slc39a12, Rcc1l, Zfp12, Tceal9, Med26, Trim24, Naalad2, Gm20479, Elovl7, Glrb, Ets2, Zfp366, Ccl24, Rab33b, Fam227b, Zfp994, Mrpl52, Il10ra, Dcdc2b,
Nek8, Sirt3, Angpt4, Gramd1b, Speer4c2, Mrpl11, Gstp3, Czib, Ca5b, Iqcg, Lamb1, Zfp763, Tnfrsf21, Bco1, Cav1, Mtx2, Gm42688, Raly, Tcea2, Klf14, Atxn2l, Riok2, Lmo4, Atp6v1e1, Galnt4,
Ksr1, Serpinb6c, Amd1, Frmd6, Nthl1, Fgd4, Hsph1, Gtf3c1, Pnma8b, Casp9, Ccdc40, Becn1, Ccdc17, Anapc10, Clstn1, Pik3r1, Tlcd1, Slc7a7, Tmem70, Galk2, Gria2, Ldhal6b, Ogt, Tmx3, Klra5,
Rabac1, Acsbg1, Ttc34, Lrrc31, Isg20, Gas2l3, Cd274, Pank2, Fam114a2, Rfx7, Mylk3, Txn2, Thada, Rbm6, Poc1a, Sgo2b, Rab31, Matn4, Smlr1, Inpp5e, Dnaja2, Cdin1, Tbl2, Etaa1, Ascl4,
Setd7, Hmox2, Prkca, Usp38, Cox16, Fetub, Tmem62, Ttll6, Otx1, Nudt6, Hoxd9, Rasd2, Atg4d, Gm21974, Arhgef25, Akap1, Catip, Cracr2b, Or4a74, Aass, P2ry14, Slc13a1, Tab3, Sars2, Dpp4,
Slc39a13, Ralbp1, Vps39, Utp3, Fads6, Taf1c, Ugt2a3, 4930535I16Rik, Rbbp8, Fdxacb1, Hook1, Septin4, Tex15, Max, Pus10, Pcdhga8, Adgrv1, Sertad2, Sdr39u1, Mipep, Acbd7, Wfdc21, Fam151b, Pir, Trbj2-3,
Lamtor4, Rrp8, Lhx3, Galnt9, Tbp, Usp12, Cenpu, Cyb5r2, Mb21d2, Pon1, Slc38a1, Zfp408, Anxa1, Pcsk6, Pmm1, Itprip, Pcif1, Ccnf, Slc61a1, Prnp, Ranbp2, Ston1, Ntf3, Mras, Ifrd2,
Apod, Ddx27, Ctps1, Igkv3-2, Dynlrb1, Galnt10, Fchsd2, Ddn, Mlxip, Phkb, Cspg5, AU018091, Sigmar1, Ywhae, Snx33, Trbj2-2, Zfhx3, Elac2, Eloc, Eif5a2, Plpp3, Zbtb21, Ergic2, 2200002D01Rik, Cdca5,
Paip2, Cpz, Gsta3, Hspa9, Itpka, Npas2, Pvr, Abcb8, AW551984, Acat2, Chaf1b, Fabp3, Fgfr1, Usp29, Dus4l, Spp2, Zfp696, Grm4, Or6c8, Rnf26, Evi2b, Pkn2, Krtap2-20, Clec4e, Dnajb3,
Ank1, Tac1, Adora3, Rnase4, Ctdspl2, Ece1, Zdhhc4, Tmem240, Rdh13, Fastkd2, Ido2, Srr, Rasl2-9, Tpm2, Cited1, Scrn2, Pdcd11, Pced1b, Mpzl3, Immp1l, Rest, Vit, Tas2r109, Rbm4, Cnmd,
Gpld1, Cyp2a22, Lypd6, Stam, Rhpn1, Pm20d2, Zfp51, 4930404H24Rik, Nop9, Slc38a9, Wdr7, Palld, Egfem1, Lrguk, Zc3h18, Dnajc9, Rps5, Fam20c, Axl, Tbc1d30, Mpv17, Srxn1, Efr3a, Syt11, Spsb2,
Pklr, Aggf1, Smarcd1, Atosb, Rab15, Tmem175, Myo9b, Dnajc30, Aig1, Igtp, Tmppe, Wipi2, Slc9a4, Pah, R3hdm1, Map2k5, Sdad1, Itprid1, Pmp22, Zfp830, Dennd4a, Ints12, Myl12b, Mrps18b, Chtop,
Cers4, Lrrn2, Afap1l2, Cyp46a1, 1110004F10Rik, Sqstm1, Fh1, Sult6b1, Vkorc1, Nol7, Mgrn1, Ncam1, Eif2b4, Ap4e1, Mrs2, Fam131a, Trpm2, Shld1, Rsu1, Dhps, Zfp335, Ubqln4, Suz12, Ro60, Nt5c2,
Aip, Gm14412, Entpd7, Gm21983, Nelfe, Socs5, Ptma, Fbxo15, Tnpo3, Gm10699, Ptk2, Adrm1, Ndc80, Il13ra1, Snca, Gpr3, Abcc1, C8g, Evi5l, Tnfrsf18, Gm20532, Hormad1, Ndufa12, Serpina1b, Scamp5,
Sema3f, Nrbp1, Gm20489, Tbc1d2, Nbn, Slc31a2, Dmrt2, Psme4, Keap1, Zfp747l1, Drgx, Klhl2, Igf2bp2, Ppm1e, Fgf15, Plin3, Psmb1, Chuk, Cenpt, Rrm1, Ipo7, Wdr31, Magec2, Tmsb15l, Nlrp10,
Aqp5, Cbfa2t3, Oas1g, Cyp3a13, Smim12, Magi3, Mrpl23, Fus, Nrg2, Mboat1, Ms4a7, Kyat1, Shc3, Gm14325, Clec2e, Zbp1, Zfp574, Rsph4a, Hycc1, Mlph, Lipn, Mccc1, Rnf19a, Zer1, Adam3,
Cecr2, Tbc1d10c, Dennd1c, Zmynd19, Gpd1, Mtarc2, Plekho1, Pbld1, Or8c16, Kif5b, Mtr, Evi2a, Nrtn, Abat, Psma3, Tsc2, Zfp1005, Cryz, Zfp879, Gm42669, Irak3, Leap2, Prss38, Plac8, Tmem178b,
Mael, Psmb7, Fgd2, Grk2, Atoh8, Wac, Htr1b, Sult1a1, Ciart, Smarca4, Fam89a, Zfp808, Cops8, Dnajc18, Mrpl39, Tmigd3, Hrc, R3hdm2, Ccsap, Als2, Gcdh, Siglece, Sp110, Mydgf, Pitpna,
Pigh, Pa2g4, E2f2, Slc52a2, Dcun1d4, Igkv14-111, Gnai2, Spmap2, Cep57, Tap2, Dmrt1, Dact2, Hmcn2, Mageb3, Rad51ap2, Acot3, Madd, Trmt11, Ctxn1, Fyco1, Zfp874b, Rabggtb, Cd164l2, Rad18, Asgr1,
Cep85, Rps14, Pdxdc1, Zfp703, Tpst1, Msx1, Herc2, Slc20a2, Tmie, Zfp644, Mims1, Bloc1s6, Brpf3, Ctsl, Lat2, Ccnd1, Ank2, Ly6g6e, Phka1, Arhgef15, Fuom, Clec2l, Slc29a1, Dnajb14, Rbm41,
Slc8a2, Ccn1, Prr15l, Ppt2, Rab34, Ndufaf6, B3galt1, 4930503B20Rik, Rsl1d1, Coq5, Nol6, Dnajb13, Pabpn1, Tnfrsf12a, Mdm4, Selenop, Slc39a10, Serpina1e, Mrpl12, Dbt, Dnajb2, Mafa, Itpa, Fam76a, Map4k3,
Gpx8, Btbd16, Mfhas1, Ano6, Lrrc56, Sde2, Otop2, Scnn1g, Map10, Ciita, Vps13b, Cyp7a1, Ovol1, Bmp4, Hoxc5, Rsad2, Tgs1, Pheta1, Cep104, Slc10a2, Trim65, Dst, Zranb1, Ank, Camkk2,
Grin3b, Pde4a, Lamc2, Spef1l, Cys1, Cast, Gm15217, Zdhhc18, Zfand5, Cacna2d2, Pygo2, Uchl3, Rapgef2, Ska2, Klhl11, Zfp688, Ivd, Pglyrp2, Gm5134, Cyp4f13, 1700102P08Rik, Alkbh2, Nrg1, Abhd13, Srprb,
Ddx24, Tex22, Slco5a1, Stt3b, Zfp395, Zdhhc23, Xxylt1, Pskh1, Dph2, Hhat, Sgk2, Vnn3, Prelid3b, Masp2, Hamp, Aldh4a1, Polq, Eda, Ngdn, Zc3h15, Yif1a, Galc, Pierce2, Igsf9b, Tox2,
Cdk6, Rab3d, Comtd1, Pipox, Mfsd2b, Adra1a, Tmem275, Rps13, 3110082J24Rik, Tktl2, Insc, Gm5089, Tafa4, Dazl, Emid1, Miip, Plpp1, Cox8a, Pced1a, Zfp82, Pgm2, Purg, Npr1, Cntln, Jkamp,
Vamp8, Omt2a, Prkd2, Ubxn7, Nop14, Hp, Eif4g2, Ldha, Dll4, Wnt5b, Tmem201, Csrnp3, Ftsj3, Cmc4, Pes1, Zmym4, Yaf2, Serpinb9, Mterf2, Gck, Pkn3, Ccdc87, Atxn2, H6pd, C2cd4b,
Arel1, Shroom1, Prmt8, Zfp768, Caly, Slc26a5, Ltbr, Qdpr, Rapgef6, Tsc1, Cbr3, Atn1, Tmem192, Lmo7, Fcrlb, Abca8a, Aph1a, Naa38, Dusp12, Os9, Epg5, Unc80, Dbr1, Ahsa1, Rin2,
Cry1, Gmnn, Usp28, Rasl10a, Sack1f, Ccl4, Snrk, Agps, Uspl1, Zfp382, Pank3, Adss2, Tap1, Dimt1, Tac2, Rab39a, Prex2, Eya2, Eepd1, Rere, Katnal2, Ltk, Gclm, Csn2, Inpp1,
Anapc4, Ubr4, Slk, Slc10a7, H60b, Tspan3, Tmem256, Slc30a6, Abcb11, Strada, Atp5pb, Pgap6, Dock2, Astn1, Masp1, Ccdc106, Gjb2, Ptprj, Ccdc141, Mttp, Pik3c2b, Ak5, Zfp444, Epn2, Rnaseh2a,
Fbxl16, Nudt18, Slc15a1, Iftap, Faah, Spire2, Pfdn4, Bdh1, Zfp157, Ift88, Prol1, Gsta2, Grep1, Srsf7, Pip4k2c, Steap2, 4930522L14Rik, Synm, Cyth1, Eci3, Skic8, Srrm2, Pym1, Tpsg1, Tst,
Psd, Elovl5, Polb, Insyn2b, Apaf1, Coro1c, Nlrp1a, Morc1, Zfp846, Tmt1a, Cd59a, Rps10, Spata31d1e, Atp6v1a, Tcf15, Pigyl, Tctn3, Srsf1, Lepr, Piezo2, Zfp874a, Cdh26, Man2a1, Bicdl1, Tbc1d14,
Slc44a1, Cmc2, Megf6, Ccdc120, Usp9x, Pigk, Slc17a5, Rbis, Ube3b, Itih3, Sec24a, Rab17, Faap100, Nopchap1, Minar2, Malrd1, Mmp14, Tle4, Malsu1, Cpm, Tcf24, H2bc21, Pdgfra, Poldip3, Coro2b,
Rps8, Mfsd1, Taf12, Itgb7, Rpl6, Cerk, Med31, Sfswap, Gm136, Fezf1, Ccn5, Dab2ip, Gm49486, Zfp981, Azin1, Resf1, Sema3b, Gprc5a, Cdc37, Stab1, Capza1, Tspan12, Caprin1, Mindy3, Sugct,
Ifitm2, Med30, Arap2, Pet117, Cend1, Atp2c1, Vps18, Gm6569, Dusp11, Scoc, Chic2, Cish, Clcn7, Elavl1, Uaca, Lig1, Elovl6, H2-T5, Bud23, Naa60, Pwp2, Ppp1r15b, Hpd, Psmb11, Phgdh,
Mapkapk2, Pip5k1a, Rfng, 1700064H15Rik, Nhs, Nlk, Noxa1, Chrnb1, Orc5, Lrrc45, Mettl1, Dtx3, Lamtor3, Cylc2, Ldlrad4, Tmx4, Tnfsf18, Rab36, Aplf, Wnt7b, C4bp, Emp3, Wdr74, Arhgef9, Scel,
Dph7, Chchd2, Dock10, Cstf2, Hs6st1, Trappc3l, Scart1, Gsdmd, Phkg2, Tor1aip2, Emc7, Ctf1, Gm37240, Fbxo27, Bmp6, Ppib, Crtc2, Glycam1, Lef1, Ddo, Uchl5, Ighv1-56, Bach1, Slc67a1, Inpp5d,
Rmdn1, Fer1l4, Zfp790, Sh3bgrl3, Gm42906, Rec114, Exoc8, Kpna2, Krt25, Atp6v0a2, Rhof, Arg1, Arid5a, Sae1, Trav10n, Sh3bp1, Rmi1, Tnp2, Saxo6, Prrc1, Bola3, Gm2381, 2700049A03Rik, Tmem177, Ighj2,
Plscr1l1, Tymp, Mical3, Rhebl1, Csmd2, Dusp14, Rilpl2, Ythdf1, Gm49948, Tlcd2, Spesp1, Ofd1, Tmed5, Depdc5, Fga, Smad7, Snx7, H1f1, Abca13, Clptm1, Dnal4, Ptrh1, Tpm1, Gnpat, Hint3,
Arfgef2, Nat8f2, Zfp316, Chrm5, Cabp2, Rnf152, P2ry10b, Mphosph10, Peg10, Cchcr1, Polm, Zfp511, Gna14, Dlx1, Zfp60, Angel2, Dnah7a, Dbndd1, Eapp, Epha1, Lemd1, Rhbdl1, Ighv5-4, Retnlg, Asap1,
Hnrnpm, Lsg1, Nxpe3, Hoxa10, Gm10762, Ccr10, Txlna, Mlh1, Mbl1, Traf5, Ehbp1l1, Cux1, Acot11, Armcx4, 2310057M21Rik, Cripto, Cdc6, Stag3, Cacng1, Wwc1, Fam13a, Ceacam2, Agmo, Adamts14, Kctd21,
Harbi1, Snx14, C1qtnf5, Tmem158, Cyp2j5, Denr, Nsun5, Fgd5, Pkdrej, Sntb2, Dtwd2, Tm4sf20, Cebpzos, Rasgef1a, Myd88, Cntnap5b, Hal, Atp5f1c, Figla, Abhd14b, Ptpdc1, Rpl17, St7, Aff4, Drap1,
Zc3h3, Pts, Gtf2ird1, Nudt13, Med1, Spmap2l, Paxip1, Acvr2a, Skil, Ngef, Kat8, Cd300lf, Osbp, Gpr180, Rpia, Socs7, Fam241b, Bmp8a, Ighv1-12, Tacc2, Irgq, Agpat3, Megf8, H2aj, Sgsh,
Syce2, Raet1e, Mt3, Utp15, Coa5, Ighv14-2, Asah1, Errfi1, Glipr1l1, Slc6a20a, Slc25a19, Sema4d, Nup205, Rslcan18, Tedc1, Tshr, Snrpe, Slc25a36, Dhx35, Mapk7, Tmem52, Cad, Llph, Rrp1b, Foxe3,
Rab3ip, Zfp746, Glrx, Eid2, Rtn4r, Sirpb1b, Spata2, Igkv6-17, Lrriq3, 4931422A03Rik, Rnf181, Polg2, Zfp326, Rxylt1, Usp47, Mrps7, Eif2s3y, Lsm6, Smarca5, Ccdc90b, Arhgap22, Dnajc19, Dnmt3b, Net1, Ppa2,
Ldah, Lrrc1, Arhgef18, Rgmb, Hspa1l, Ripor2, Wbp4, Arl14ep, Vav3, A130057D12Rik, Hmgn2, Pphln1, Ppm1j, Ruvbl1, Cenps, Drc4, Glyr1, Hcn1, Kcnma1, Rps6ka5, Ccdc32, Snx9, Tsen34, Dennd4b, Ppp3r1,
Me1, Cyp3a11, Etv4, Spata25, Xrn2, Fbxw7, Alox12, Triap1, Zbtb24, Nfix, Slc31a1, Blzf1, Fkbp9, Mtfr1, Anxa4, Ppwd1, Sec61a2, Pdzd7, Ctbp1, Nrep, Treh, Or5v1b, Blmh, Tbc1d9b, H2ac11,
Ranbp1, Sbf1, Gm21985, Il18, Glis3, Snd1, Ror1, Pgghg, Aaas, Fbn1, Cdkn2c, Cdc27, Irf8, Rtl6, Pcsk7, Cnga3, Xpo4, Rab28, Rtn1, Gtf3a, Slc2a3, Pnpla8, Timd2, Kdm8, Rundc1,
Nap1l3, Snx12, Cnot7, Ces2g, Irf2, Relch, Slc67a2, Lrp11, 2210418O10Rik, Tnrc6a, Sv2c, Gk, Shc1, Mthfd1l, S1pr3, Duoxa1, Slc25a26, Micu3, Zfp963, Zfp85, Spats2, Drc8, Ptpn2, Socs2, Igfbp4,
Htr4, Serpinb3d, Dad1, Clec2d, Mob2, D630039A03Rik, Zc2hc1a, Vegfd, Tmem220, Psd4, Dkk1, Pnn, Acd, Clns1a, Sirt7, Nat14, Tmigd1, Tbl1xr1, Nars2, Ikbkg, S100a13, Ano7, Nisch, Ptprg, Pick1,
Mcam, Wipf3, Gtf2f2, Habp2, Zfp27, Spsb4, Ddx11, Mfap3l, Cops3, Klf7, Adap2, Rph3a, Recql5, Pik3ca, Fabp7, Rhbdf2, Hikeshi, Vhl, Nckipsd, Trav6n-6, Cdh15, Oxnad1, Wdr54, Plch1, Psmd7,
Hspa8, Siah2, Saraf, Ebna1bp2, Ermardl2, Itga2b, Ednra, Ly6g6d, Tnfaip8l3, Ddx19b, Acvrl1, Ifi47, Gpx7, Gpc4, Slc39a8, Tmem209, Pggt1b, Akr1c19, Fcnb, Rhov, Dhx40, Rc3h1, Atf5, Irak4, Psmc6,
Arhgef39, Ppp1r3g, Gm3739, Septin11, Armc2, Fkbp15, Wwtr1, Fan1, Set, Garem2, Mad2l2, Scmh1, Nox4, Bccip, Nipsnap1, Pdia3, Zfp35, Senp1, Mthfr, Nup85, Snap91, Grin1, Klf17, Rxfp1, Tmem132b,
Cfap36, Sobp, Rdh1, Mcrs1, Lbh, Csrp3, Lrp6, Mbtd1, Lins1, Syt6, Hamp2, Sfta2, Dppa5a, Kif23, Dennd4c, Col7a1, Wdpcp, Gm10306, Gga3, Mrps9, Sub1, Entpd1, Slc25a39, Msmb, Olig1,
Coa8, Smyd2, Spink4, Abraxas2, Rpl23a, Slc16a13, Cobl, Slc6a17, Nkx1-2, Pgap3, Ppef1, Kiaa1522, Tmem18, Hivep1, Klf8, Snx19, Bmp1, Prm2, Klf4, Ankrd40cl, Mdh2, Vasn, Abitram, Clcn6, Hace1,
Adgrg1, Stx2, Smoc1, Eya1, Gfod2, Phlda2, Chmp4b, Fech, Slc19a1, Dlg4, Pnldc1, Kcnd1, Emg1, Slc35e1, Rhod, Mrps25, Ptprk, Zmynd8, Pwwp2b, Ubxn4, Fbxo22, Prelid2, Nptxr, Morf4l2, Tnfrsf22,
Naa35, Tie1, Zfp777, Hgfac, S100b, Rpl13a, Nceh1, Trmt10c, Ppp1r12b, Sel1l, Slain2, Pbx3, Tmem131l, Mturn, Scrt2, Amer1, Als2cl, Sh3glb2, Sir2l1, Uggt2, Irag1, Nlrp1b, Fam186a, Abhd11, Anapc16,
Katnbl1, Traf4, Hyi, Xk, Gpr161, Lamc1, Scaf4, Snapc3, Aopep, Ppp1r21, Slamf6, Glt8d2, Cstdc5, Nudcd1, Rcc2, Dph3, Rap1gap, Bloc1s2, Kifap3, Ddx46, Shq1, Nfkbid, Mbd5, Tmem236, Rgs10,
Ptp4a3, Asap3, Qrich1, Agpat5, Arf4, Edaradd, Xlr5a, Secisbp2l, Arhgef40, Rbm39, Hbq1b, Paip2b, Mapk6, Amz2, Cldn3, Ifnar1, Khnyn, Babam1, Snap23, Zdhhc9, Foxd2, Cep162, Copa, Slc25a51, Chmp1a,
Gne, Golph3, Gpx2, Zfp202, Tnfsf9, Wiz, Gata3os, 4930519G04Rik, Mxi1, Mcf2, Csnk1g2, Tmem176a, Ikzf2, Obi1, Cdc45, Rnf213, Ints9, Xirp1, Mtap, Papolb, Rassf4, Arl2bp, Spry2, Pink1, Mrpl20,
Dkkl1, Zfp784, Rap1b, Capn8, Lrrfip2, Cks2, Trim32, Cdk20, Bst2, Rfwd3, Arhgef10l, Prpf38a, Lypd8l, Tuft1, Dtna, Mettl28, Ier3ip1, Map1a, Homez, Chdh, Mterf3, Trim11, Lipa, Celsr1, Slc45a4,
Ptbp1, Fcgr4, Gng2, Usp8, Vps16, Por, Rapgef1, Mmachc, Gns, Ropn1l, Dclre1b, Phf1, Gatad1, Aqp11, Pgls, Ubxn8, Ass1, Ccdc175, Ndor1, Cdk2ap2, Brix1, Ocel1, Immp2l, Orm1, Atp5f1d,
Rnf146, Rabgef1, Stat6, Trgv2, Nup107, Mbd3, Ola1, Zfp820, Lrp4, Xlr3a, Ccn6, Six4, Cass4, Fbxw27, Lnx1, Kif22, Nrxn1, Ccs, Clps, Gba2, Ndufaf7, Tcaf1, Rps29, Polr1e, Arhgap10,
2010315B03Rik, Slc25a44, Agmat, Dmrt3, Spata33, 4933428G20Rik, Cfap69, Isg20l2, Galns, Trem1, Rbx1, Zeb1, Vti1b, Vps8, Hcfc1, Sp2, Spdye4b, Jmjd7, Kmt2d, Lpo, Fkbp8, Ggt1, Rpl34, Esrra, Get4,
Slc18b1, Mxra8, Sprr2a1, Sec22b, Pclaf, Noa1, Rassf8, Urad, Tm7sf2, St6gal1, Ttll5, Bhmt2, Cygb, Tmem141, Nipbl, Svbp, Fyb1, Sec24d, Tkfc, Arl15, Afap1, Dio2, Ldlrad3, Enpp3, Spns3,
Psmc3ip, Gabarapl2, Cntnap5c, Kif21b, Ankrd27, Meis3, Pgap2, Bcl7b, Lca5, Dzip1, Ercc6l2, Orc2, Clk1, Nap1l4, Syt8, Pcdhb21, Ankrd12, Cdc42ep4, Pomt2, Cdh24, Arrb1, Slc23a1, Nop53, Bnip5, Ldb3,
Kansl2, Uqcrfs1, Snx11, Pard3b, Aipl1, Foxp2, Stox2, Ybx1, Sec22a, Idh3b, Klrd1, Eno3, Aptx, Ppp2r5d, Prap1, Prrg1, Slamf1, Nsrp1, Insl6, Dipk2a, Tmem43, Tgfb2, Lzts2, Pgk1, Kmt5a,
Hycc2, Msrb2, Crot, Tmem119, Mpped1, Cybb, Sulf1, Vdac2, Rngtt, Top2b, Senp5, Slc16a10, Ulk1, Mpp3, Or9m2, Tmc7, Mtif3, Icam2, Plp2, Tet2, Lmtk3, Zswim6, Atg13, Btbd8, Bcl10,
Cfap57, Tnnt2, Fscn1, Hps1, Homer2, Ubtd1, Fbxl21, Apoa5, Zswim1, B230307C23Rik, Uba2, S100a1, Iqck, Diaph2, Zfp760, Tepsin, Sct, Zfp46, Bud13, Phip, Ube2v1, Serpina12, Otud5, Tnpo2, Akap10,
Ube2l6, Bcap29, Cd72, S100a11, Cd1d2, Pigf, Pex19, Zbtb1, Poglut1, Fbxw8, Gm28051, Zfp180, Ifi204, Eomes, Wbp2, Bclaf3, Fancl, Ubl7, Bdkrb2, Elac1, Ctdsp2, Lima1, Tbc1d5, Prr11, Hras,
Drg1, Prob1, Zfp280b, Urah, Pknox1, Kcnj5, Lmf2, Slc72a1, Jdp2, Macroh2a2, Manba, Irs1, Il4i1, Tchp, Psme3ip1, Dmac1, Wnt9a, Arid3b, Ints7, Cd47, Timp1, Cnot6, Trmu, St3gal5, Mrps34,
Ywhaz, Myo1h, Ccdc28b, Rala, Efnb3, Zcchc24, Scn2a, Fcgr3, Nudt12, Rbm46, Slc35f6, Sphk1, Rybp, Sowahc, Ighj1, Ankib1, Zfp950, Baz2b, Rubcnl, Lrp5, Sgf29, Mrpl41, Hat1, Cebpb, Il17rd,
Alas1, Spaca7b, Polr2c, Erich5, Nrip1, Chsy1, Numa1, Slc25a10, Slc39a1, Pla2g15, Rab11fip4, Stard10, Cyb5r4, Vmn2r78, Prrx1, Cand1, Ppfia3, Tff2, Pola2, Gps1, Nmnat1, Cradd, Fbxo48, Tmem79, Esyt1,
Lurap1l, Mbtps1, Pear1, Or4c12, Pik3r5, Ctse, Dohh, Tesk1, Tnks2, Grik5, Ift70a2, Dctn1, Cemip2, Tlk1, Camkk1, Mertk, Zfp956, Ntn3, Arl4c, Dnajc7, Gpr153, Stard5, Txlnb, Tnfaip6, Ahdc1,
Myoc, Ankrd37, Nckap5, Fastkd1, Esd, Zfp93, Prss53, Mdga2, Dffb, Csrp1, Or8g34, Hmga1, Ptch2, Acbd3, Rusc1, Rplp0, Ccar1, Cnot4, Hypk, Tfap2c, Aftph, Pnpla1, Rpl3l, Trip12, Lifr,
4933430I17Rik, Amigo2, Fndc3a, Cfh, Ghr, Capn5, Tmem19, Rpusd4, Golt1b, Rpl26, Or4a81, Creb3l1, Tdp1, Impact, Trmt2b, Hs3st3b1, Olfml2b, Dnajc17, Prodh2, Igfbp3, Trim31, Senp3, Lpar1, Lrch4, Ankrd13d,
Fuca2, Bcas1, Ccdc117, Vps36, Cdk1, Golph3l, Pou2f2, Csnk2b, Tmem39a, Fndc10, Xpa, Atrx, Lrrc75b, Mtf1, Dusp1, Serf1, Bnip3, Zc3h8, Atad1, Aars1, Dmxl2, Lemd3, Taf5, Hhatl, Calcrl,
Fn1, Slc6a9, Mto1, Polr3h, G6pc3, St8sia3, Dazap2, 4930523C07Rik, Psme2, Tpr, Styk1, Cd2bp2, Grhl3, Smg8, Spr, Pkmyt1, Scgn, Asphd1, Armc6, Cep57l1, H2-M10.2, Ascc2, Ddi2, Mrm1, Nde1,
Trappc13, Rwdd2b, Mtnd2, Pfn1, Lacc1, Slc30a5, Asf1b, Adprs, Sumo3, Zfp532, Myo7b, BC029722, Rps6ka6, Pnpla2, 2310061I04Rik, Gpaa1, Samhd1, Gls, Lypd6b, Gtf2f1, Mep1b, Pisd, Tmem260, Carnmt1, Rnf149,
Uqcr11, Prok1, Slc19a3, Lsm2, Itpripl1, Filip1l, Ptpn3, Prdx1, Cysrt1, Fgf5, Ap2a2, Rln3, Rab21, Cat, Katnip, Gpt, Utp6, Golgb1, Lamp1, Atp6ap1l, Tex48, Cox6c, Kif18b, Tctn1, Tmem267,
Ggnbp2, Cenpc1, Gm26920, Morn4, Gadd45b, Crlf3, Nifk, AA986860, Aire, Gng13, Phf8, Osbpl3, Map3k7, Wdr47, Cpt1a, Elp3, Zfp719, Brsk1, Cadps, Zdhhc2, Atp1a3, Prkag1, Rhog, Spns1, Dsg2,
Dscc1, Unc13d, Stard3, Nprl3, Sh3bgrl2, Mtfr1l, Zfp358, Zfp810, Aunip, B3gnt9, Lims1, Aox2, Tlr11, Nav2, Hadhb, Pkp4, Nagk, Atp8b1, Atp13a4, Parva, Palb2, Gigyf2, Cibar1, Rps6ka1, H2-M3,
Tmem253, Map1lc3a, Scaf1, Or5k16, Rab7b, Dchs1, Mybpc2, Slc9a5, Rpusd2, Nin, Lmo2, Cd177, Parg, Lzic, Sall4, Sync, Slc37a3, Asb6, Vegfc, Slc9a2, Nlrc4, Acot8, Ccdc92, Gm28308, Bop1,
Sft2d1, Cd99l2, Acot4, Rpl37, Tnfaip3, Tnnt3, Surf2, Dmap1, Ccl7, Smim14, Pdhb, Tmco4, Mlf2, Atpsckmt, Otud7b, Ankrd44, Tpcn1, Pcdhb2, Pcca, Nectin3, Larp4, Sys1, Slc12a2, Sec14l2, Atrip,
Alox5ap, 2210016L21Rik, Ube4b, Ndufa10, Exoc3l, Zfyve1, Micos13, Ufsp2, Syt14, Arhgef4, Ptpn13, Pfdn5, Mims2, Des, Mamstr, Ppih, Ppm1a, Gtf2a1, Tmem40, Kcnq1, Cdan1, Phc3, Msc, Tm4sf5, Mansc1,
Tmem150b, Pclo, Zfp61, Hmgb2, Itgax, Mia2, Nme1, Tpo, Lmna, Zfp273, Foxp1, Fcgrt, Taok1, Hnrnpf, Cxcr4, Gata1, Dusp28, Mesd, Iglc2, Egr3, Trdc, Abcb9, Galr2, Flrt3, Sox13,
Lrrc46, Prr23a2, Wdr45, Cd79a, Necab2, Apon, Tbx18, Tvp23a, Cacng4, Chic1, Nfil3, Srsf12, Pbk, Mrc2, Mpc1, Fank1, Tiprl, Ugt2b1, Rbm34, Rnf20, Bak1, Drc7, Stradb, Lyzl6, Tmed1,
Usp5, Zbtb45, Nup214, Amer2, Arhgef17, Haspin, Strn4, Nptn, Arhgap27, Wwp2, Ms4a8a, B3gnt7, Atp8a2, Hnf1a, Psmc2, Klf2, Gpat4, Sfi1, Sh2d2a, Slc43a3, Slc39a11, Eif4e, Slfn3, Zbtb6, Slc2a5,
Pcsk5, Cdk2ap1, Eef1akmt4, Lzts1, Pelp1, Sra1, Lin28b, Ncbp2as2, Dync2li1, Snrpa, Rnasek, Boll, Dglucy, Oxct2a, Dip2a, Trav16d-dv11, Enpp1, Maoa, Rai14, Hcn2, Dhrs7b, Baat, Ankrd63, Krtap4-9, Hey2,
U2af1l4, Gpr158, Fndc3c1, Zfp949, Pole, Irf3, Rrp7a, Irgm1, Tzmp1, Adarb1, Ppp3cb, Olig2, Gpnmb, Ncmap, Pcf11, Aldh1a2, Igsf23, Tent4a, Usp1, Zfp628, Zfp865, Nynrin, Khdrbs1, Mrps18a, Tmem87a,
Kcnj6, Elovl3, Ranbp3, Gm3115, Trim45, Pramel1, Kctd6, Fbxl14, Cnih2, Lin9, Rarb, Zfp128, Npnt, LTO1, Stard13, Timm22, Polr2b, Foxs1, F12, Sgcg, Or9a7, Dusp15, Ankrd6, Foxj2, Trappc11,
Ywhab, Mat1a, Aox3, Ube2n, Pkhd1, Omd, Rragd, Zfc3h1, Fra10ac1, Sucla2, Dtd1, Fam120c, Rtn3, Aldh1b1, Cog2, Mif, Mtnd3, Tstd2, Bnipl, Cltb, Mapkapk5, Ralgps1, P3h2, Ssr2, Atp13a2,
Ggt7, Umad1, Rnd3, Zap70, Fgf1, Htra3, Plxnc1, Albfm1, Polr2j, 5730507C01Rik, Map1s, Cdk5, Kcna3, Ormdl1, Rac1, Hmg20a, Slc26a6, Col18a1, Ncln, Ybx2, Syde2, F2rl1, Camk2n2, Cyp26a1, Med13l,
Vcp, Ighv1-42, Zfp697, Tcp11l1, Rbm11, Ttk, Gnl3, Trim23, Rpl7l1, Kdf1, Dcaf13, Crls1, Rsad1, Sipa1l1, A530084C06Rik, Smc4, Zhx1, Gm19426, Nat8f5, Rbm44, Dlx4, Tet1, Usp2, Spc24, 6030452D12Rik,
Unc13a, Fbxo43, Stom, Myo9a, Pik3r2, Gc, H4c1, Usp3, Traj44, Fam193a, Atp8b3, Slc16a11, Syncrip, Nrip3, Actbl2, Arhgef16, Pmaip1, Pmm2, Aldh3b2, Ddhd1, Caprin2, Usb1, Kantr, Zfand4, Zgrf1,
Sec61b, Lingo1, B4galnt4, Cfap184, Alkbh6, Slc13a5, Abhd17a, Klhl36, Kansl3, Bcl9, Plscr2, Cdon, Tmeff2, Lrtm2, Lrch3, Dnajc6, Cfap65, Zglp1, Zfp932, Myef2, Atf7ip2, Ighv8-9, Phospho1, Golm1, Ccdc7a,
Ang, S100a3, Gm17349, Zfp423, Strip2, Tifab, Plekhb1, Shb, Mvb12b, Atxn1l, Atrn, Lpar5, H2ac4, Gm10447, Copb1, Dcbld2, Trp53inp1, Tlr9, Arf5, Tmco2, Plk5, Slc35f5, Ube2j2, Zfp974, Sun1,
Haus2, Wnt5a, Hsd17b12, Tmem69, Snap47, Ranbp6, Wdr43, Fads1, Plekha2, Nbeal2, Mrpl28, Dmtn, Ercc3, Get3, Nr1h4, Gfra2, Steap4, Map7d2, Nkiras1, Ndrg2, Ring1, Nrg4, Traj43, Ganc, Sqle,
Spi1, Dipk1b, Ddhd2, Fbxl12, Fsip1, Dnajc2, Isg15, Cbln3, Wdhd1, Pml, Rhou, Xrcc5, Paqr4, Upp2, Dgkg, Inf2, Robo2, Dnajc13, Prelid3a, Ppcs, Slc25a32, Nxph2, Brd7, Rgs20, Bcdin3d,
Casq1, Fam170a, Oasl2, Zfp174, Sgsm1, Wdr46, Tbck, Dynlt3, Krtcap3, Dnd1, Tspan14, Zfp385c, Lrrn1, Rorc, Slc35a2, Kctd15, Ldc1, Slc16a14, Smim3, Ccdc51, Tcl1, Lhx1, Ppp1r11, Snx6, Me3,
Akt2, Zfp553, Cic, Cuedc2, Orc6, Krt8, L3mbtl3, Nwd1, Pdf, Lcmt1, Ank3, Dxo, Sec24c, Atp5mj, Mndal, Bdp1, Ankrd7, Dzank1, Ckmt2, Fam167a, Gpbp1, Spata20, Lrr1, Slc45a2, Zpr1,
Hoxd10, Galnt18, Rreb1, Arsk, Dynlt4, Rab3gap2, Ttc4, 6820408C15Rik, Sarnp, 1700069L16Rik, Cntnap1, Plk4, Mcoln3, Hspbp1, Pnpt1, Mdfi, Hspb8, Pla2g2c, Gdf15, Vamp5, Mcfd2, Rbfox3, Kdm4d, Agpat4, Met,
Fgd3, Gtpbp4, Ankrd28, Dtx2, Rpl15, Scnn1b, Sycp2l, Hectd4, Mlx, Coq10a, Kbtbd2, Tep1, Lca5l, Rrs1, Fbxo28, Zbtb39, Gadd45g, Axin2, Adam19, Cimap2, Ptges2, Fes, Hgf, Adprm, Phf24,
Igsf11, Tinag, Zfp707, Nf2, Rad23a, Dnmt3a, Ube2w, Cgn, Traf3ip3, Slc25a12, Tceal1, Efcab10, Gm26620, Lrrc4, Prkx, Alyref, Pbxip1, Carhsp1, Naa80, Spata13, Spata22, Pomk, Strap, Mettl9, Dtl,
Ccnb1, Rab11fip1, Mettl18, Sac3d1, Bod1, Angptl4, Cycs, Trim66, Cebpe, Lama5, Gp1ba, Krabd3, Wnt10b, Zfp867, Spg11, Prkacb, Tdrkh, Fhad1, Bax, Gphn, Slco1a1, Rhox7a, Cwc15, Foxr1, Cyyr1,
Kctd18, Pigs, Zranb2, Zfp712, Pip4k2a, BC106179, Fabp12, Stat5a, Polr1has, Tacc1, Utp23, Tfe3, Neurog3, Fbh1, Slc27a1, Rnf4, Spmip2, Dpep3, Lsm3, Ctu1, Phldb2, Dlg1, Bet1l, Fcna, Agtpbp1,
Misfa, Lpgat1, Nfkbia, Kcnq3, Map3k3, Smad4, Plin5, Il34, Slc7a10, Tmprss7, Stk16, Gad1, Slc22a20, Stim1, Skp2, Btbd7, Mre11a, Nudcd3, Kbtbd4, Dck, Psmb6, Fdps, Oxld1, Pla2g1b, Best1,
Rasal1, Zfp110, Lrrc4b, Gpr157, Mcoln2, Nipsnap3a, Trav4-4-dv10, Rbbp5, Ndel1, Irf2bpl, Zbtb43, Fbxo33, Mcm6, Myo1f, Arhgap31, Eva1b, Dnajc5, Or10aa1, Hapln4, Parp3, Fbxo17, Zscan20, Paip1, Dynll1, Sesn3,
Rcor2, Btnl4, Srfbp1, Upk3bl, 4933406P04Rik, Bmp8b, Trpm8, Casz1, Yipf6, Slc17a1, Ajuba, Chm, Snx22, Aldh8a1, Klhl42, Trbv13-1, Yars2, Sec16a, Ms4a3, Zfp236, Cttnbp2nl, Cenpl, Isy1, Ccdc66, Ddx20,
Gm3604, Rfx1, Dnajb11, Kmt5c, Ccdc160, Fign, Patl2, Clu, Irak2, Lhx2, Lgi4, Ddit4l, Adgre1, B9d1, Ighv1-67, Pkd1l2, Ppp1r3b, Slc39a9, Ppif, Piezo1, Txndc11, Arhgap25, Marchf5, Gm5444, Gpihbp1,
St3gal6, Capzb, Cntrl, Pole4, Sncaip, Med18, Ano10, Guk1, Acsl1, Rpf2, AI854703, Ext2, S1pr5, Inka1, Ndufa6, Ncdn, Dnajc5b, Cdkn2aip, Tia1, Nedd9, Zfp39, Wars2, Dpm3, Sypl1, Vps4b,
Gm826, H2bc4, Pdia4, Uxt, Zfp74, Dhcr24, Ndufb6, Ebf2, Pusl1, Ppp1r3d, Hdac8, Gapvd1, Zfp354b, Fras1, Rpl36, Smarcal1, Stt3a, Ugt2b36, Nppb, Cox5b-ps, Pycr2, Igfbp2, Tgm2, Trip11, Ankrd46,
Dnaja3, Acap3, Zfp385b, Zc3h6, Micos10, Sh2d1b1, Prnd, Rdh10, Vwa5b1, Npc1, Phldb1, Nfia, Rtl8b, Rsl1, Sprtn, Rnf13, Zbtb37, Wdr25, Rab3a, Puf60, Piwil2, Nab1, Ints2, Abl1, Itgb6,
Serpine2, Ap3m1, Chrna2, Ptpn12, Fbxw10, Pdgfd, Otud4, Tex9, Ebp, Ifitm1, Pard6g, Dcaf8, Lysmd4, 4930503L19Rik, Sh3kbp1, Ckap5, Add3, Ppp1r14a, Tmem98, Tbk1, Tlcd5, Mrpl1, Akap8l, Acsf2, Zmym2
